Hnf4a (hepatic nuclear factor 4, alpha) (part 5 of 5)
Mus musculus, UniBind robust binding sites

Method: ChIP-seq peaks with a well-placed motif match, within 1000 bases of a transcription start site; from most of the collection's experiments

Genes with a site, most supported first, continued:
Mblac2, Ccnh, Rps23, Ssbp2, Lhfpl2, F2r, Polk, Cert1, Enc1, ENSMUSG00000097932, Gm41030, Ankra2, Utp15, Tmem174, ENSMUSG00000062461, Gm35215, Mccc2, Bdp1, Serf1, ENSMUSG00000097022, ENSMUSG00000051723, Naip1, Kdg4, 3830408C21Rik, ENSMUSG00000093334,
Ercc8, Ndufaf2, Gpbp1, Mtrex, Dhx29, Snx18, Hcn1, Paip1, ENSMUSG00000091563, Gm3411, Gm8396, Abhd6, Fam107a, ENSMUSG00000114532, ENSMUSG00000089785, Gm24578, Cdhr18, Psmd6, Or2t35, Gm48320, Ube2e2, Rtraf, Kcnk5, Ppp3cb, 1810062O18Rik,
Chchd1, ENSMUSG00000097577, Vdac2, Comtd1, A430057M04Rik, ENSMUSG00000114967, Polr3a, Rps24, ENSMUSG00000114288, 4930572O13Rik, Mir3075, Appl1, Hesx1, Ccdc66, Wnt5a, Lrtm1, Selenok, Actr8, Gm18760, Itih1, Pbrm1, Gnl3, Eaf1, Mettl6, Gm23946,
Gm25498, Glud1, Bmpr1a, Gm49034, Psmc6, Gm37257, Gm48917, Gm18811, ENSMUSG00000114977, ENSMUSG00000115060, ENSMUSG00000021846, 4930572G02Rik, ENSMUSG00000087754, Slc35f4, Ttc5, Pip4p1, Pnp2, Rnase4, Ang, Eddm3b, Rnase1, Tox4, Rab2b, Prmt5, 4931414P19Rik,
Ppp1r3e, Thtpa, Gm49117, Tm9sf1, Gm49747, Mdp1, Khnyn, Atp12a, Gm16573, Zmym5, Gm23593, Cryl1, Lats2, Gm49361, Cab39l, Setdb2, Shisa2, Nup58, Spata13, Mipep, Mipepos, Tnfrsf19, Ints6, Pinx1, Scara5,
Pbk, Esco2, Clu, Bnip3l, R3hcc1, Bin3, Reep4, Nudt18, Mlnr-ps, Gm49295, Slc25a30, Gm48931, Serp2, Gm48968, ENSMUSG00000115637, Mtrf1, Gm10845, Diaph3, Pibf1, Dis3, Klf5, Gm22984, Gm22970, Klf12, Gm41231,
Tbc1d4, ENSMUSG00000053821, 1700087I21Rik, Obi1, Gm24207, Gm35909, Gm23437, Mir17hg, Gpc5, Gm27198, Dock9, Gm5089, Zic5, ENSMUSG00000115652, Ptger4, Dab2, Nup155, Gm29742, Rxfp3, Gm24844, Sub1, Mtmr12, Golph3, 1810049J17Rik, ENSMUSG00000115161,
Trio, Gm49296, Ropn1l, Gm49208, Sema5a, Snhg18, Sdc2, ENSMUSG00000115140, 4930413F20Rik, Stk3, Vps13b, Rgs22, Polr2k, Grhl2, Gm16136, Atp6v1c1, Slc25a32, Dcaf13, ENSMUSG00000084562, Rims2, Dpys, Eif3e, Gm25093, Gm23343, Eif3h,
Utp23, Med30, Mir28c, Samd12, Tbc1d31, 9130401M01Rik, Atad2, Fbxo32, Gm15943, Lratd2, ENSMUSG00000115646, Tmem71, ENSMUSG00000093387, Gml, ENSMUSG00000100287, Ly6c1, Top1mt, Gfus, Ccdc166, Grina, Mir6953, Hgh1, Arhgap39, ENSMUSG00000095245, Rbfox2,
Apol9a, Gm8233, ENSMUSG00000099059, Tst, Rac2, Gm7318, Nol12, H1f0, Gm49544, Eif3l, ENSMUSG00000092494, Fam227a, Cby1, Gm49520, Josd1, Gtpbp1, Tab1, Mief1, Sack1f, 8430426J06Rik, Xpnpep3, St13, ENSMUSG00000091492, Zc3h7b, Gm17597,
Polr3h, Csdc2, Ndufa6, ENSMUSG00000098636, Cyp2d34-ps, Gm20324, Gm29019, ENSMUSG00000116338, Pnpla5, Samm50, Rtl6, Pkdrej, Dennd6b, Sco2, Cimap1b, Cpt1b, Arsa, Shank3, 4833422M21Rik, Arid2, Scaf11, ENSMUSG00000095638, Endou, Rapgef3, Zfp641,
Gm29331, Rnd1, Ddn, ENSMUSG00000097414, Gm49437, ENSMUSG00000116506, Gm49442, Dhh, Prph, ENSMUSG00000095635, Smarcd1, Gm18890, ENSMUSG00000077443, Slc11a2, Csrnp2, Slc4a8, Mir6962, Krt88, Krt83, Spryd3, Prr13, Copz1, Zfp174, ENSMUSG00000005983, Ift38,
ENSMUSG00000103481, Dnase1, ENSMUSG00000084790, Adcy9, Gm16861, Septin12, Ppl, ENSMUSG00000087168, Emp2, Dexi, Clec16a, Socs1, Tnp2, Rsl1d1, 2610020C07Rik, Cpped1, Ercc4, Pla2g10os, A930007A09Rik, Ntan1, ENSMUSG00000099314, Mpv17l, Pdxdc1, Nde1, Abcc1,
Mzt2, Cebpd, Yars2, Dnm1l, Ppm1f, Tmem191, Ccdc74a, ENSMUSG00000116777, Ess2, Dgcr6, Rtn4r, Zdhhc8, Arvcf, ENSMUSG00000092957, Septin5, Gm49601, Cdc45, Ufd1, Klhl24, Abcf3, ENSMUSG00000088758, Gm49607, ENSMUSG00000116996, Snord2, St6gal1,
BC106179, Gm49518, Mb21d2, Plaat1, Gm49636, Gm26834, Gm49757, Gm49756, ENSMUSG00000116617, Ncbp2, Ncbp2as2, Dynlt2b, Fyttd1, ENSMUSG00000116916, Gm49662, Pla1a, Poglut1, Tmem39a, Igsf11, 4932412D23Rik, Zdhhc23, ENSMUSG00000093912, Atg3, Slc35a5, Phldb2,
Dppa2, Ift57, Bbx, Nxpe3, Tfg, Nit2, ENSMUSG00000097876, Cmss1, St3gal6, Crybg3, Arl6, 4930547E14Rik, 4930453N24Rik, Cadm2, Robo1, Gm30726, ENSMUSG00000102205, Mir125b-2, ENSMUSG00000102854, Jam2, Cldn17, Tiam1, Sod1, Mrap, ENSMUSG00000083226,
Il10rb, Mir6367, Ifngr2, Mrps6, Slc5a3, Gm49711, Smim11, ENSMUSG00000097139, Gm49961, Setd4, Cbr1, Dop1b, Gm48978, Ttc3, Dyrk1a, Erg, Ets2, Psmg1, Brwd1, Get1, Lca5l, Sh3bgr, Bace2, Tmprss2, ENSMUSG00000116838,
3300005D01Rik, Tulp4, ENSMUSG00000096780, Pde10a, 1700010I14Rik, Gm16168, Prkn, Pacrg, Gm37402, Airn, Tcte2, Gm49936, Pdcd2, 4933401D09Rik, Gm6712, Gm50433, Zfp983, ENSMUSG00000117070, ENSMUSG00000117154, Cldn6, Gm49911, Kctd5, Amdhd2, Ccnf, Rnf151,
Nme3, Tpsb2, Gm50025, Sox8, Cerox1, Ciao3, Haghl, Gm50367, Mettl26, 1700022N22Rik, Nme4, Mrpl28, Gm50007, Luc7l, Gm17382, Kifc5b, Zbtb9, Gm50253, Itpr3, Lemd2, Mir7214, Mir7216, Bltp3a, Gm49801, ENSMUSG00000002250,
Gm49861, ENSMUSG00000095947, Clps, ENSMUSG00000117007, Cdkn1a, ENSMUSG00000117050, ENSMUSG00000117592, ENSMUSG00000117575, Tuba-rs1, ENSMUSG00000103207, Rsph1, Cbs, ENSMUSG00000097305, Akap8, Zfp871, Zfp799, Gm50050, Zfp414, Angptl4, ENSMUSG00000092602, Ndufa7, Rps28, Daxx, BC051226, Pfdn6,
Wdr46, B3galt4, Ring1, Mir219a-1, Gm26940, Mir219c, Gm20496, Atf6b, Hspa1b, Vars1, ENSMUSG00000096022, Clic1, Ddah2, Gm17705, Aif1, H2-Q3, Cchcr1, ENSMUSG00000093921, Gm20442, Mdc1, Nrm, Dhx16, H2-T24, Rnf39, Ppp1r11,
Or2h2, Cenpq, Mmut, Ankrd66, Pla2g7, Tmem151b, Slc35b2, Rsph9, Polr1c, Yipf3, Gm47119, Mir6976, Mrpl2, Gm50461, AI661453, Taf8, Gm20517, Bysl, Med20, Prickle4, Mdfi, Gm49893, Rab5a, Sgo1, Zfp119b,
Stap2, Mpnd, Chaf1a, Fem1a, Tincr, Safb, Rfx2, Rab31, Ralbp1, ENSMUSG00000117335, Ndufv2, Rab12, Lama1, Arhgap28, ENSMUSG00000117053, ENSMUSG00000090168, Galnt14, Spast, Yipf4, Fez2, Cdc42ep3, Gm17315, Rmdn2, Gm49984, ENSMUSG00000088453,
Gemin6, Eml4, Mta3, Gm49967, Gm24492, Plekhh2, Abcg8, Abcg5, Gm49979, Srbd1, ENSMUSG00000071036, Gm50008, Rhoq, ENSMUSG00000117486, Gm28676, ENSMUSG00000117414, Fbxo11, 1700116H05Rik, Mettl4, 2700099C18Rik, Gm1976, Gm20939, Gm50091, Jcad, Kif5b,
ENSMUSG00000117519, Ccny, Gm7527, ENSMUSG00000117641, Usp14, Gm50069, Cables1, ENSMUSG00000097440, Riok3, Gm15956, Lama3, Gm29200, Gm49970, Taf4b, A830021F12Rik, Gm10036, Gm7758, Gm50049, Galnt1, Rprd1a, Ammecr1l, Gm26533, Gypc, ENSMUSG00000117727, Matr3,
Prob1, Slc4a9, Hars1, Hars2, Zmat2, Taf7, Pcdhga12, Pcdhgc4, Gm50122, Diaph1, Fchsd1, ENSMUSG00000118056, Gm23205, Gm50344, Gm15334, ENSMUSG00000118117, Sh3rf2, Dcp2, Mcc, Trim36, ENSMUSG00000103616, ENSMUSG00000118002, Ticam2, Tmed7, Eif1a,
Cdo1, Gm49973, Commd10, ENSMUSG00000117588, Prdm6, Csnk1g3, 9330117O12Rik, Gm50365, Gm4221, C330018D20Rik, Gm19519, Smim3, Rbm22, Hmgxb3, ENSMUSG00000093026, Mir378a, Ablim3, Sh3tc2, Nars1, Malt1, Oacyl, Gm50119, Cep192, 4930549G23Rik, Smad4,
Gm32548, ENSMUSG00000086333, Pias2, Epg5, Naa12, Txnl4a, Gm30889, Socs6, Rttn, Mir6359, Lrp5, Gstp2, Coro1b, ENSMUSG00000097233, Clcf1, ENSMUSG00000093346, ENSMUSG00000117873, Lrfn4, Gm21844, Actn3, Zdhhc24, Rin1, Sart1, 4930481A15Rik, Snx32,
Ovol1, Ehbp1l1, Gm16538, Scyl1, ENSMUSG00000098865, Pola2, Cdca5, Zfpl1, Naaladl1, Prdx5, Esrra, Catsperz, Gpr137, Bad, Dnajc4, Naa40, Plaat5, Slc22a26, Slc22a28, Stx5a, Tex54, Tmem223, Tmem179b, Taf6l, Bscl2,
Uqcc3, Ints5, Tut1, Gm50324, Rab3il1, Tmem216, Prpf19, ENSMUSG00000101264, Ms4a5, Ms4a6b, ENSMUSG00000100529, Tle4, Gna14, Gm50363, Gcnt1, D030056L22Rik, Gm50136, C330002G04Rik, 2410080I02Rik, Gm50300, Entrep1, Gm50308, Pip5k1b, ENSMUSG00000117979, Smarca2,
D930032P07Rik, Ak3, Jak2, Dkk1, Prkg1, Pten, Rnls, Lipn, Gm50239, Lipa, Gm50173, Kif20b, Gm25611, Rpp30, ENSMUSG00000117990, Cep55, ENSMUSG00000069554, Pde6c, Cyp2c38, Tctn3, Entpd1, Zfp518a, Mir8092, Frat1, Ubtd1,
Hoga1, Gm47938, Got1, Entpd7, Cutc, Cox15, ENSMUSG00000117796, Sec31b, Gm20538, Ndufb8, Slf2, Pdzd7, Sfxn3, ENSMUSG00000117848, Poll, Dpcd, Pprc1, Actr1a, Sufu, Pcgf6, Taf5, Neurl1a, Sfr1, Mxi1, Gm50402,
Mir6715, Tdrd1, Trub1, 6720468P15Rik, Emx2, Emx2os, Rab11fip2, ENSMUSG00000091378, Eif3a, Sfxn4, Mplkipl1, Nmt2, Dclre1c, Sephs1, Ccdc3, Upf2, Taf3, ENSMUSG00000103570, Gm37520, Gm13291, ENSMUSG00000103321, Rbm17, Il15ra, Malrd1, Gm24670,
Gm13357, Hnmt, Dph7, Nrarp, Gm22572, Nelfb, Stpg3, Rnf224, Tmem203, Lrrc26, Npdc1, Fut7, Phpt1, Gpsm1, ENSMUSG00000086779, Snapc4, Inpp5e, Surf2, Surf1, ENSMUSG00000076364, Brd3, Gm25541, ENSMUSG00000086560, Gm13371, Pierce1,
Gtf3c5, Ak8, Spaca9, ENSMUSG00000083115, Rapgef1, Mir219a-2, Set, Endog, Miga2, Gm16323, Fnbp1, Fubp3, Exosc2, Gm13441, Uck1, Tor2a, Stxbp1, Garnl3, Psmd5, Gm24905, Stom, Rabgap1, Zbtb26, Gm13556, Gm27197,
ENSMUSG00000082931, Psmb7, Nr5a1, ENSMUSG00000087164, ENSMUSG00000085201, Olfml2a, Gm13511, Ppp6c, Gm13470, Epc2, ENSMUSG00000085357, 1700057H21Rik, Rbm43, Tnfaip6, Rif1, ENSMUSG00000025201, Stam2, ENSMUSG00000087040, ENSMUSG00000054181, Galnt3, Gm28638, Ttc21b, Stk39, ENSMUSG00000109667, Gm38377,
Ppig, Sp5, Gm13632, Metap1d, Sp3os, Sp3, Chn1os1, Gm13670, Zfp385b, Gm14463, Ube2e3, Cerkl, Pde1a, ENSMUSG00000082494, Nup35, Clp1, ENSMUSG00000097187, Serping1, Cnot12, ENSMUSG00000085471, ENSMUSG00000082108, Slc39a13, Ddb2, Pacsin3, Arhgap1,
Cry2, Ext2, Hsd17b12, Gm10801, Gm10800, Prr5l, Trim44, Apip, Pdhx, Gm13874, Ehf, ENSMUSG00000076234, Gm13875, Fbxo3, Pin1rt1, Dnajc24, ENSMUSG00000074981, Arl14ep, ENSMUSG00000077480, Ccdc34, ENSMUSG00000082512, Emc4, Emc7, Fmn1, Arhgap11a,
Zfp770, Cdin1, Gm13977, G630016G05Rik, ENSMUSG00000086328, Thbs1, Gpr176, Srp14, Ankrd63, Ccdc9b, Ivd, Rpusd2, Knl1, Gm14207, ENSMUSG00000082029, Mapkbp1, Gm28042, ENSMUSG00000087458, Jmjd7, Stard9, Ttbk2, Ccndbp1, Tubgcp4, Zscan29, Pdia3,
Catsper2, Ell3, Frmd5, Mir147, Shc4, ENSMUSG00000098024, Blvra, Ncaph, Snrnp200, 1810024B03Rik, Adra2b, Kcnip3, Bub1, Bcl2l11, Zc3h8, ENSMUSG00000082339, Ttl, ENSMUSG00000087151, Stk35, Nop56, Idh3b, Ddrgk1, Itpa, ENSMUSG00000084694, Dnaaf9,
Fermt1, Mir3090, Gm14210, Gm14070, Ndufaf5, Esf1, Rpl26-ps5, Gm11763, Kiz, Foxa2, Cst8, Zfp442, Acss1, Entpd6, Pygb, Abhd12, Gm14159, Tbc1d20, Rbck1, 6820408C15Rik, Gm27343, Gm17416, Id1, Bcl2l1, Ttll9,
Pdrg1, Asxl1, 2500004C02Rik, Dnmt3b, ENSMUSG00000079000, Zfp341, ENSMUSG00000097602, Dynlrb1, Map1lc3a, Edem2, Uqcc1, Nfs1, Romo1, Rbm39, Cnbd2, Scand1, Rpn2, Mroh8, Lbp, Snhg17, Actr5, Sack1d, Mafb, Tomm34, Sdc4,
Slc12a5, Cdh22, Zfp663, Ncoa3, Gm11464, Sulf2, ENSMUSG00000085618, Gm20431, Peds1, Adnp, Mocs3, Dpm1, ENSMUSG00000093752, Kcng1, Sall4, Zfp217, Gm16796, ENSMUSG00000085158, 1700028P15Rik, Mims2, Bmp7, Gm20490, Atp5f1e, Zfp970, Gm14403,
Zfp971, Hrh3, Rps21, Mir3091, Gata5, Mir133a-2, Mrgbp, Ythdf1, Zbtb46, Tcea2, Hnf4g, Zfp704, Lrrcc1, Gm38151, ENSMUSG00000094598, Gyg1, Nceh1, ENSMUSG00000097786, Ttc14, Mccc1, Mccc1os, Exosc9, Mfsd8, Gm2011, 6430590A07Rik,
Gm5103, Naa15, Gm37170, Gm30173, ENSMUSG00000085174, Stoml3, Gm8109, Exosc8, Alg5, Spart, Wwtr1, 1700007F19Rik, ENSMUSG00000104586, Med12l, Gm2756, Mbnl1, Gm37488, B430305J03Rik, Mme, Gm16162, Plch1, Slc33a1, Gm26850, 4931440P22Rik, Mir8120,
Lxn, ENSMUSG00000102677, Gm35584, Sis, Rapgef2, ENSMUSG00000103181, Gucy1b1, Fgg, ENSMUSG00000102595, Gm38241, Tmem154, Gm18403, Gm37855, Lrrc71, Pear1, Gm19439, Ttc24, Ssr2, ENSMUSG00000093390, Gm43714, Rit1, Msto1, Rusc1, Hcn3, Clk2,
Mtx1, Efna4, ENSMUSG00000097004, ENSMUSG00000074467, Pygo2, Dennd4b, Slc27a3, S100a5, Gm43401, Snx27, Tmod4, Cdc42se1, Mllt11, Gm42578, Gm4349, Tars2, Aph1a, Plekho1, H2ac21, H2ac18, Gm20634, ENSMUSG00000105610, ENSMUSG00000093507, Gm42743, Gm20628,
H2bc18, Gm43075, Gm42821, Hmgcs2, Gm43189, Hsd3b8, Gm9678, Hsd3b2, Gdap2, Wdr3, Trim45, Gm42938, ENSMUSG00000104685, Gm42677, Sike1, Gm43065, ENSMUSG00000104973, ENSMUSG00000084653, Cttnbp2nl, Inka2, Cimap3, ENSMUSG00000106093, Lamtor5, Slc16a4, Atxn7l2,
Gm12523, Slc72a1, ENSMUSG00000106125, Agl, Gm29736, Gm23432, Slc44a3, A730020M07Rik, Dnttip2, ENSMUSG00000057359, Mir760, ENSMUSG00000105057, Gm43569, ENSMUSG00000106059, Arln, 4933405D12Rik, Usp53, Synpo2, Mettl14, Gm42514, Ank2, Gm43654, Gm43652, Gar1, Sec24b,
Ostc, Lef1, Lef1os1, Cyp2u1, ENSMUSG00000097761, Gm43116, Ppa2, Gm43254, Cenpe, Nfkb1, Gm43356, Adh1, Stpg2, Bmpr1b, Pdlim5, Gbp2, Gm42705, Lmo4, Uox, Prkacb, Gm43573, Lrriq3, Fpgt, Zranb2, ENSMUSG00000105834,
Srsf11, Lrrc40, Gm43362, Sdr16c5, Fam110b, Gm11801, Gm37386, Virma, Rad54b, Rbm12b1, Gm11856, Osgin2, Atp6v0d2, Usp45, ENSMUSG00000088809, Fut9, Bach2, ENSMUSG00000087049, Casp8ap2, Mob3b, Bag1, Chmp5, Ubap1, Fam219a, Dnai1,
Stoml2, Unc13b, Rusc2, Cimip2b, Npr2, Fam221b, Tmem8b, Rnf38, Zbtb5, Tbc1d2, Tex10, Plppr1, Acnat2, Zfp189, Mrpl50, Mexis, Slc44a1, Ctnnal1, Epb41l4b, Zkscan16, Mup2, Mup11, Mup12, ENSMUSG00000094948, ENSMUSG00000096652,
Mup-ps10, Mup19, Zfp37, Slc31a1, Fkbp15, 8030451A03Rik, Lurap1l, Ccdc171, Adamtsl1, Mir31, Cdkn2b, Dmrta1, ENSMUSG00000085835, Cyp2j15-ps, Gm12697, ENSMUSG00000094456, Alg6, Cachd1, Lepr, Prame62, C8b, Gm17662, Plpp3, Dhcr24, Pars2,
Mroh7, Cyb5rl, Mrpl37, Magoh, Czib, Cpt2, Coa7, Cc2d1b, Gm12743, Kti12, Ttc39a, Ttc39aos1, 9630013D21Rik, Cdkn2c, Elavl4, ENSMUSG00000083384, Tspan1, Gm12951, Gpbp1l1, C530005A16Rik, Gm25137, Tesk2, Mutyh, Toe1, Rpl36-ps8,
ENSMUSG00000086890, ENSMUSG00000095676, ENSMUSG00000094405, Rnf220, Tmem125, Ebna1bp2, Cfap57, Ybx1, Ppih, Hivep3, Edn2, Cited4, Rims3, Zfp69, Zmpste24, Gm12890, Nt5c1a, Heyl, Oxct2a, Gm12903, Mtf1, Meaf6, Gm12932, Zc3h12a, ENSMUSG00000082062,
ENSMUSG00000094403, Lsm10, Eva1b, Gm25323, Adprs, 5730409E04Rik, Gm25600, Tmem234, Eif3i, Txlna, ENSMUSG00000073753, Spocd1, Snora16a, Snhg12, ENSMUSG00000105911, Snora44, ENSMUSG00000064949, ENSMUSG00000080615, Gm12999, Dnajc8, Eya3, Stx12, Gm13033, Map3k6, Wdtc1,
Nudc, ENSMUSG00000083885, Pigv, Arid1a, Hmgn2, Ubxn11, Cep85, Fam110d, Selenon, Maco1, Gm15979, Il22ra1, Lypla2, Pithd1, Eloa, ENSMUSG00000088614, Asap3, ENSMUSG00000092848, ENSMUSG00000093294, Cela3b, Alpl, Eif4g3, Mul1, Pla2g5, ENSMUSG00000094359,
Ddi2, Efhd2, Gm29367, Gm13059, Gm13062, Zfp933, Gm23303, Ube4b, Lzic, Nmnat1, ENSMUSG00000086949, ENSMUSG00000084807, Slc2a5, ENSMUSG00000087094, Thap3, Gm13645, Gnb1, Mib2, Ssu72, Vwa1, C1qtnf12, Gm16008, AW011738, Cyp51, Cldn12,
Pmpcb, Gm16112, Reln, Orc5, 6030443J06Rik, Kmt2e, Slc4a2, Rheb, ENSMUSG00000054116, Gm22656, Nom1, ENSMUSG00000085099, Cib4, Mpv17, Ift172, Zfp512, Gm43811, Fosl2, Yes1, ENSMUSG00000107277, Gm2420, Pisd, Depdc5, Ctbp1, ENSMUSG00000092275,
Uvssa, Mir7024, Mxd4, Trmt44, Afap1, Sorcs2, Gm25767, LOC139432821, ENSMUSG00000107307, ENSMUSG00000105326, Bst1, Gm43184, Gm43183, Gm42716, Prom1, ENSMUSG00000072962, Gm42981, ENSMUSG00000105224, Med28, Fam184b, 9630001P10Rik, Ncapg, 1600023N17Rik, Slit2, ENSMUSG00000105442,
Ppargc1a, Gm43178, Sod3, Ccdc149, Zcchc4, Tbc1d19, Stim2, Arap2, Dthd1, Rell1, Gm43837, Klf3, Ube2k, ENSMUSG00000093070, Corin, Gm43815, Chic2, Gm18345, Exoc1, Ppat, Paics, Ugt2b36, Gm5717, Ugt2a3, ENSMUSG00000094386,
Gm15682, Gc, Afm, Btc, Ccdc158, Anxa3, Gm33370, ENSMUSG00000089809, Gm17092, Gm9932, Sec31a, Lin54, Coq2, Mrps18c, Helq, Gm43511, Ptpn13, Gm42620, Slc10a6, Lrrc8d, Cdc7, Btbd8, 1700028K03Rik, Glmn, Rpap2,
Fgfrl1, Gtpbp6, Golga3, Ankle2, ENSMUSG00000104970, Ddx51, Noc4l, Ep400, Gm15559, Ulk1, Chek2, Hscb, Crybb1, Tfip11, Gm30529, Grk3, ENSMUSG00000106191, Lhfpl7, Gm42797, Ssh1, Alkbh2, Fam222a, Mir7028, Rpl37rt, Mlec,
Coq5, Srsf9, Mir7029, Rfc5, ENSMUSG00000086075, Spring1, Rnft2, Med13l, Gm43275, Gm43274, ENSMUSG00000085708, Tbx3os1, Tbx3, Sds, Ddx54, Rita1, Ptpn11, Rpl6, Gm26205, Adam1a, Gm42878, Acad12, Acad10, Brap, Fam216a,
Gpn3, Anapc7, Atp2a2, Anapc5, Kdm2b, Setd1b, Mlxip, Gm15747, Vps33a, Ogfod2, ENSMUSG00000085433, Gm37415, Ddx55, Gtf2h3, Eif2b1, Gm42838, Ncor2, Scarb1, Aacs, Sumf2, Nupr2, Sbds, Gm43019, Gm42626, Castor2,
Gm43481, Mir3965, Syna, ENSMUSG00000072573, Mlxipl, Gm43091, Hspb1, Upk3b, Polr2j, Lrwd1, Alkbh4, Trip6, Slc12a9, Epo, Gnb2, ENSMUSG00000090873, Pcolce, Gm36266, Sap25, Agfg2, Gm15498, Spacdr, Azgp1, Lamtor4, Cyp3a61-ps1,
Get4, Chlsn, Mad1l1, Eif3b, Chst12, ENSMUSG00000084934, Gm43037, ENSMUSG00000104978, Actb, Spdye4b, Rbak, Zdhhc4, ENSMUSG00000089889, Gm43397, Gm42504, Rac1, Cyth3, Gm42503, Tecpr1, Gm43267, Mir7k, Pomp, Slc7a1, Ubl3, ENSMUSG00000106899,
Gm42791, 5930430L01Rik, Gm15408, Gm15411, Gm43332, Gm43690, ENSMUSG00000107387, ENSMUSG00000107154, Vps50, Sem1, Sdhaf3, Gm26774, Tac1, Asns, Gm43962, Rnps1-ps, Mios, Tmem168, Cav2, Capza2, Cftr, Gm26373, Fam3c, Aass, Rnf148,
Gm26021, Atp6v1f, Tspan33, Smo, Strip2, Rncr4, Cep41, Lncpint, Gm13844, Lrguk, Cald1, Trim24, Atp6v0a4, Fmc1, Trpv5, Casp2, ENSMUSG00000107853, Ezh2, Rny1, Zfp467, Atp6v0e2, 1700026J14Rik, Gimap9, Aoc1l2, Fam221a,
Gm44109, ENSMUSG00000108145, ENSMUSG00000085412, ENSMUSG00000099068, Hoxa4, Gm44434, ENSMUSG00000086946, Scrn1, Mindy4, Pyurf, Lancl2, Ccser1, ENSMUSG00000097924, ENSMUSG00000107968, Gm25260, Igkv6-25, Thnsl2, Smyd1, ENSMUSG00000108344, 0610030E20Rik, Gm45051, Gm20536, Gm37969, Tcf7l1, Mrpl53,
ENSMUSG00000087578, Wbp1, Gm44287, Dctn1, Mob1a, B230319C09Rik, Ankrd53, 1700124L16Rik, Paip2b, Gm44127, Tprkb, Nat8f1, Gm43917, Gm44386, Pcbp1, Gm44152, Gata2, Sec61a1, Gm44430, Kbtbd12, Chchd6, Cfap100, Gm14573, Lrig1, Kbtbd8,
ENSMUSG00000085413, Suclg2, Eogt, Gm44065, Shq1, ENSMUSG00000097834, Arl8b, Setd5, Gt(ROSA)26Sor, Mtmr14, Ogg1, Gm15492, Camk1, Brk1, Vhl, Mbd4, Ift122, ENSMUSG00000092625, ENSMUSG00000082474, Adipor2, Fbxl14, Ccdc77, Hdhd5, Mical3, ENSMUSG00000108096,
Gm44148, Mug1, Aicda, C1s1, C1s2, ENSMUSG00000107761, Chd4, Mir7045, Cracr2a, Gm5318, Klrb1a, ENSMUSG00000037827, Klrb1c, Gm44000, Tmem52b, Borcs5, Cdkn1b, Ddx47, Fam234b, Gm44069, Strap, Pik3c2g, Plekha5, Aebp2, Slco1a7,
Slco1a4, Slco1a1, Slco1a8, Sult6b2, Gm22792, Kras, Gm15706, ENSMUSG00000087277, Gm44428, ENSMUSG00000085658, Rassf8, Gm15720, Itpr2, Klhl42, Gm15763, Tmtc1, Ipo8, 2610017A05Rik, Gm43913, Gm23462, Gm15780, Amn1, Bicd1, Mir295, Mir294,
Mir291b, Mir293, Ppp1r12c, Tnnt1, Hspbp1, Sbk2, U2af2, Zfp78, Gm22649, ENSMUSG00000098900, ENSMUSG00000110105, Zscan22, Sult2a5, Obox4-ps1, Gm45409, Bbc3, Tmem160, Gm24708, Slc1a5, Calm3, ENSMUSG00000108807, ENSMUSG00000086533, Irf2bp1, Six5, Qpctl,
Snrpd2, Eml2, Mir330, Gpr4, ENSMUSG00000108854, Ercc1, Ppp1r13l, Cblc, Gm16174, Rpl7a-ps8, Zfp180, Zfp111, Zfp61, Zfp94, ENSMUSG00000118562, Zfp428, Ceacam10, Zfp574, 9130221H12Rik, Dmac2, B9d2, Cyp2b9, Cyp2g1, ENSMUSG00000108487, Numbl,
ENSMUSG00000084974, Sertad1, Pld3, 2310022A10Rik, Zfp607a, Zfp780b, Fbl, ENSMUSG00000109015, Eid2b, Supt5, Rps16, ENSMUSG00000077711, 1700028B04Rik, Sycn, Mrps12, Sars2, Sirt2, Nfkbib, Psmd8, Zfp84, Zfp30, Zfp790, Zfp940, Gm26554, Zfp14,
Zfp260, Zfp382, Capns1, Hspb6, Proser3, Mir9769, Psenen, U2af1l4, Gm49396, Usf2, ENSMUSG00000097750, Gramd1a, Scgb2b3, Gm5329, Scgb2b26, Gm12774, Rgs9bp, Gm30684, Gm44992, Gm44816, Vsig10l, Zfp819, Ctu1, ENSMUSG00000108783, Josd2,
Emc10, Garin5a, Vrk3, Zfp473, Mir7054, Scaf1, Prr12, Rps11, Snord35b, Trpm4, Ppfia3, Mtag2, Gm45619, Snrnp70, Bax, Dbp, Lmtk3, Nomo1, Gm45486, Ush1c, Mrgprb8, Zdhhc13, Gm37613, Gm17907, Gm44936,
ENSMUSG00000094218, ENSMUSG00000077191, Gm44718, Selenos, Gm45081, Chsy1, Adamts17, Mef2a, ENSMUSG00000109329, Ttc23, Gm44946, ENSMUSG00000109532, ENSMUSG00000099853, 1700011C11Rik, Rgma, A730056A06Rik, Slco3a1, 0610006L08Rik, Gm44706, Vps33b, Prc1, Hddc3, Unc45a, Man2a2, Blm,
Ap3b2, ENSMUSG00000085080, Mesd, Gm49493, Ctxnd1, Nox4, Alg8, Ndufc2, ENSMUSG00000108405, Pak1, Omp, Acer3, Gm44980, Lrrc32, Thap12, ENSMUSG00000086477, Wnt11, Gm44975, Gm18943, Gdpd5, Rps3, Gm15635, Chrdl2, P4ha3, ENSMUSG00000109123,
Plekhb1, Gm45344, Clpb, Lamtor1, Tomt, Xntrpc, Xndc1, Art5, Rhog, Hbb-y, Trim5, Trim12a, Gm15133, Trim30a, Smpd1, Gm45632, Rrp8, Ilk, Dchs1, Rpl27a, Swap70, Ampd3, Usp47, Tead1, Gm45615,
ENSMUSG00000030664, Sox6, Rps13, Gm45084, Smg1, 4930583K01Rik, Gm44652, Coq7, Ccp110, Vps35l, Knop1, Iqck, Polr3e, Slc68a2, Cdr2, Mettl9, ENSMUSG00000053081, Usp31, Scnn1g, Gga2, Gm44986, Dctn5, Palb2, Plk1, ENSMUSG00000086942,
Tnrc6a, ENSMUSG00000088449, Kdm8, Gm4973, Spns1, Nfatc2ip, Gm45141, Bola2, Slx1b, Ppp4c, Aldoa, Sez6l2, Asphd1, Mvp, ENSMUSG00000074184, ENSMUSG00000108479, Prss8, Gm22809, Tial1, Gm32816, Gm16044, Ate1, Gm44647, Ikzf5, Gm16764,
Mmp21, C230079O03Rik, Mgmt, Ebf3, Ppp2r2d, Mapk1ip1, Inpp5a, Echs1, Mtg1, Scart2, Scgb1c1, C330022C24Rik, Ifitm5, Phrf1, Tmem80, Eps8l2, Gm10575, Tollip, Mob2, Dusp8, ENSMUSG00000109958, Gm19094, Ifitm10, Mir675, ENSMUSG00000098816,
ENSMUSG00000099143, Kcnq1ot1, Mir6404, Cttn, Gm14376, Ppfia1, Gm44930, Insr, Saxo5, Zfp358, Mcoln1, Snapc2, Elavl1, Gm28262, ENSMUSG00000109432, Cars2, ENSMUSG00000109986, Mcf2l, Gm15353, ENSMUSG00000091443, Fbxo25, Erich1, ENSMUSG00000074461, 2610005L07Rik, Thsd1,
Slc25a15, 1810012K16Rik, Polb, Gm45555, Gm45412, Gm30692, Gm26714, Gm44620, Plekha2, ENSMUSG00000110148, ENSMUSG00000084543, Star, Erlin2, Plpbp, ENSMUSG00000091154, Eif4ebp1, ENSMUSG00000097442, Leprotl1, G630064G18Rik, Sgcz, Tusc3, Frg1, Gm45542, Ccdc110, Snx25,
Gm15634, Casp3, Primpol, Gm16675, Enpp6, Wwc2, Aga, Hmgb2, Palld, Ddx60, Gm45418, Klhl2, ENSMUSG00000089305, Tmem192, Gm45242, Gm7619, Gm45249, Csgalnact1, Lpl, Atp6v1b2, Slc18a1, Tssk6, Borcs8, Rfxank, ENSMUSG00000079033,
ENSMUSG00000087408, Upf1, Fkbp8, Mpv17l2, Rpl18a, Ocel1, Dda1, Slc27a1, ENSMUSG00000110438, ENSMUSG00000110685, Tpm4, Calr3, 1700030K09Rik, Cherp, ENSMUSG00000074235, 1700011L22Rik, Gm45433, Gab1, ENSMUSG00000109587, Noazfp, Pkn1, Ddx39a, Asf1b, Gm10644, 1700067K01Rik,
Mir8111, Dcaf15, Gm37352, Zswim4, D8Ertd738e, Mri1, Gadd45gip1, Rad23a, ENSMUSG00000003812, Fbxw9, A230103J11Rik, ENSMUSG00000110386, Gm5118, Gm45497, Cyld, Gm6658, Rpgrip1l, Fto, ENSMUSG00000110138, Crnde, Nudt21, Ogfod1, Mt4, Mt3, Polr2c,
Katnb1, Usb1, Zfp319, Mmp15, Cfap20, Gins3, Tk2, Gm45711, Cmtm1, Dync1li2, ENSMUSG00000110630, Gm45843, Ces3b, Cbfb, Nol3, Matcap1, ENSMUSG00000110611, Fhod1, Slc9a5, Ctcf, Agrp, Thap11, Slc12a4, Dpep2, Sntb2,
Vps4a, Gm16208, Psmd7, Zfp821, Chst4, St3gal2, Mon1b, Nudt7, 1700030J22Rik, Gan, Cotl1, ENSMUSG00000080549, Gm26537, ENSMUSG00000104484, Foxf1, ENSMUSG00000098560, ENSMUSG00000097812, Gm37497, Banp, Gm27011, Mir7237, Cyba, Mvd, Gm45743, Gm45893,
Chmp1a, Spata33, Galnt2, ENSMUSG00000089745, Tsnax, Map3k21, Tarbp1, Itgb1, Zfp1006, Gm10722, Gm11168, Gm10720, Gm10719, Gm10718, Gm10717, Mir101c, Alkbh8, Cwf19l2, Kbtbd3, Aasdhppt, Tmem123, ENSMUSG00000111061, Fam76b, Gm47557, Gm47318,
Panx1, Med17, Zfp558, Zfp317, Gm7769, Zfp26, Olfm2, Shfl, Ppan, Keap1, Cdkn2d, Ilf3, ENSMUSG00000110915, Matcap2, Rp9, Herpud2, Gm29642, Septin7, Barx2, Gm27240, Hyls1, Pate2, Pate1, Zfp202, ENSMUSG00000064791,
Cbl, Abcg4, Rps25, Trappc4, Gm47231, Gm48719, Mpzl3, Gm48840, Scn4b, Dscaml1, 4833428L15Rik, Bace1, Rexo2, Nnmt, Zw10, ENSMUSG00000105991, Plet1os, Btg4, Rdx, Zc3h12c, ENSMUSG00000087801, Cib2, Scaper, Gm7435, Rcn2,
Gm47175, Lingo1, Edc3, Clk3, Pml, Insyn1, Rps11-ps1, ENSMUSG00000084913, Gm47676, Lrrc49, Tle3, ENSMUSG00000074256, Aagab, Iqch, Rpl4, Zwilch, Dennd4a, Ints14, Snx1, Gm28195, B230323A14Rik, Rnf111, ENSMUSG00000094366, Sltm, Mns1,
Pigb, Pigbos1, Rab27a, Gm16551, Gm20649, Arpp19, Lysmd2, Gm27156, Gm5746, Gm47790, Gcm1, Mto1, Gm17324, Gm47430, ENSMUSG00000086608, Lca5, Gm37307, Sh3bgrl2, Tent5a, Ube3d, Zfp949, Tmed3, Gm22717, Gm18378, Zic4,
Gm29139, Gk5, Rasa2, Slc25a36, Foxl2, Foxl2os, Pik3cb, Cep70, A4gnt, Ppp2r3a, Ky, Cep63, Anapc13, ENSMUSG00000099491, Amotl2, Gm5627, Ryk, Topbp1, ENSMUSG00000089497, ENSMUSG00000099773, Mrpl3, Pik3r4, Col6a6, Manf, ENSMUSG00000090207,
Hemk1, Zmynd10, Hyal3, Gm38150, Rbm5, Inka1, ENSMUSG00000088955, Rnf123, Dag1, Lamb2, Wdr6, Slc26a6, Tmem89, Uqcrc1, Trex1, ENSMUSG00000025646, Map4, Mir6236, Ptpn23, Nradd, Gm42470, Als2cl, Tmie, Clasp2, 4930520O04Rik,
Cnot10, Osbpl10, ENSMUSG00000111398, Gm48038, Cmc1, Gm17399, Eomes, Itga9, Vill, Dlec1, Gm47320, Exog, 4930516B21Rik, Wdr48, Gm2449, Gorasp1, Ttc21a, Xirp1, Gm47063, Mir7090, Ulk4, ENSMUSG00000110863, Cck, Gm47113, Gm49343,
Tcaim, Zfp445, Exosc7, Zdhhc3, Gm23323, Fyco1, Plp2, Glod5, Tbc1d25, Rpgr, Gm14493, ENSMUSG00000083419, Bcor, AA414768, 2010308F09Rik, Kdm6a, ENSMUSG00000082757, Ndufb11, Rbm10, Klhl13, Gm14523, Akap17b, Rpl39, Rhox11, Lamp2,
Gria3, Thoc2, Dcaf12l1, Rap2c, Mbnl3, ENSMUSG00000086173, AW822252, Eola1, Mtm1, F8a, Haus7, Naa10, Flna, Tafazzin, Dnase1l1, Mpp1, Cmc4, Prrg1, Dmd, ENSMUSG00000084340, ENSMUSG00000081573, AU015836, Zfx, Klhl15, Fam90a1b,
Apoo, Pfn5, Zc4h2, Yipf6, Stard8, Efnb1, Eda, Igbp1, Foxo4, Taf1, Phka1, Gm19200, Ftx, ENSMUSG00000099126, 5530601H04Rik, 5330434G04Rik, Magt1, 2810403D21Rik, Cstf2, Armcx2, Morf4l2, Esx1, Cldn2, Dnaaf6, Psmd10,
Atg4a, Acsl4, Rtl9, Fgd1, Sat1, Prdx4, Phka2, ENSMUSG00000082598, Gm17604, Tceanc, Tmsb4x, Msl3
